GO term: myeloid dendritic cell antigen processing and presentation
Species: Macaca mulatta
Database: Gene Ontology annotations
Description: The process in which a myeloid dendritic cell expresses antigen (peptide or lipid) on its cell surface in association with an MHC protein complex.
Identifier: GO:0002469
Parent terms: is a dendritic cell antigen processing and presentation
Aspect: biological process
Evidence codes: IEA electronic annotation

Genes annotated directly (1):
- MAMU-DRA (major histocompatibility complex, class II, DR alpha): involved in, IEA
